combined immunodeficiency due to RELA haploinsufficiency
Homo sapiens, GenCC gene-disease validity submissions

Identifier: MONDO:0035694

Genes (1):
- RELA (RELA proto-oncogene, NF-kB subunit): definitive (autosomal dominant, ClinGen) PMID:12881425 PMID:28600438
